intermediate hypothalamus
Danio rerio, FishEnrichr library Anatomy GeneRIF Predicted zscore

Set type: genes predicted for the term from their co-expression with genes already linked to it

Genes (30):
- cnr1 (cannabinoid receptor 1)
- nr2e1 (nuclear receptor subfamily 2, group E, member 1)
- ascl1a (achaete-scute family bHLH transcription factor 1a)
- dla (deltaA)
- tcf7l2 (transcription factor 7 like 2)
- nxph1 (neurexophilin 1)
- gh1 (growth hormone 1)
- bhlhe22 (basic helix-loop-helix family, member e22)
- pou3f2b (POU class 3 homeobox 2b)
- otpb (orthopedia homeobox b)
- nkx2.4b (NK2 homeobox 4b)
- gsk3ba (glycogen synthase kinase 3 beta, genome duplicate a)
- dpysl3 (dihydropyrimidinase like 3)
- smtlb (somatolactin beta)
- dbx1b (developing brain homeobox 1b)
- tet3 (tet methylcytosine dioxygenase 3)
- cga (glycoprotein hormones, alpha polypeptide)
- prdm12b (PR domain containing 12b)
- ntn1b (netrin 1b)
- sim1a (SIM bHLH transcription factor 1a)
- ascl1b (achaete-scute family bHLH transcription factor 1b)
- isl1a (ISL LIM homeobox 1a)
- stmn2b (stathmin 2b)
- neurog1 (neurogenin 1)
- ntrk3a (neurotrophic tyrosine kinase, receptor, type 3a)
- dmbx1a (diencephalon/mesencephalon homeobox 1a)
- nr2f1a (nuclear receptor subfamily 2, group F, member 1a)
- otx2b (orthodenticle homeobox 2b)
- gap43 (growth associated protein 43)
- epha4a (eph receptor A4a)
